# L-malate dehydrogenase (NAD+) activity

Organism: Candida albicans SC5314
Source: Gene Ontology annotations
Aspect: molecular function
Evidence codes: IBA biological aspect of ancestor

Catalysis of the reaction: (S)-malate + NAD+ = oxaloacetate + NADH + H+.

Genes annotated directly (3):
- MDH1 (malate dehydrogenase): enables, IBA
- MDH1-1 (malate dehydrogenase): enables, IBA
- MDH1-3 (malate dehydrogenase): enables, IBA

Identifier: GO:0030060
Synonyms: NAD-L-malate dehydrogenase activity
Parent terms: is a malate dehydrogenase activity; is a oxidoreductase activity, acting on the CH-OH group of donors, NAD or NADP as acceptor
